# muscle cell of abdominal 6 dorsal acute muscle 3

Organism: Drosophila melanogaster
Source: FlyBase phenotype annotations (phenotypic class, or the anatomical structure affected)

Any muscle cell (FBbt:00005074) that is part of some abdominal 6 dorsal acute muscle 3 (FBbt:00058674).

Genes whose perturbation gives this phenotype (6):
- insc (inscuteable): insc<P49> PMID:10068642
- numb (numb): numb<1> PMID:10068642
- spdo (sanpodo): spdo<K433> PMID:10068642
- kn (knot): kn<col-3> PMID:10068642; kn<col-2> PMID:10068642; kn<col-1> PMID:10068642; 1 more
- ab (abrupt): ab<1D> PMID:7498790; ab<G5> PMID:7498790; ab<clu-1> PMID:7498790; 2 more
- rho (rhomboid): rho<5> PMID:2110920

Identifier: FBbt:00000867
Synonyms: A6 DA3 cell
Parent terms: is a muscle cell of A1-7 dorsal acute muscle 3; is a abdominal 6 dorsal acute muscle cell; part of abdominal 6 dorsal acute muscle 3
